Organism: Arabidopsis thaliana
Source: Gene Ontology annotations
Aspect: biological process
Evidence codes: IDA direct assay; IEA electronic annotation

Genes annotated directly (3):
- AT1G17160: involved in, IEA
- GalAK (galacturonic acid kinase): acts upstream of or within, IDA PMID:19509290 | involved in, IEA
- GALK (Mevalonate/galactokinase family protein): acts upstream of or within, IDA PMID:19509290 | involved in, IEA

GO term: carbohydrate phosphorylation
The process of introducing a phosphate group into a carbohydrate, any organic compound based on the general formula Cx(H2O)y.
Identifier: GO:0046835
Parent terms: is a carbohydrate metabolic process; is a phosphorylation
